# Natural killer cell mediated cytotoxicity

Organism: Mus musculus
Source: miEAA, miRPathDB KEGG mature

microRNAs (11):
mmu-miR-126a-5p mmu-miR-148a-3p mmu-miR-148b-3p mmu-miR-152-3p mmu-miR-181b-5p mmu-miR-181c-5p mmu-miR-181d-5p mmu-miR-1960 mmu-miR-3058-5p mmu-miR-378a-3p mmu-miR-509-5p
